Disease: X-linked spastic paraplegia type 16
Species: Homo sapiens
Database: Orphanet rare diseases and associated genes
Description: A complex, hereditary, spastic paraplegia characterized by delayed motor development, spasticity, and inability to walk, later progressing to quadriplegia, motor aphasia, bowel and bladder dysfunction. Patients also present with vision problems and mild intellectual disability. The disease affects only males.
Identifier: ORPHA:100997
Parent terms: is a Pure or complex X-linked spastic paraplegia

Associated genes (1):
- SPG16 (spastic paraplegia 16 (complicated, X-linked recessive)): disease-causing germline mutation(s)
